excess seam cells
Caenorhabditis elegans, WormBase phenotype annotations

Animals execute supernumerary cell divisions during the development of the lateral, alae-producing epithelial cells, resulting in a larger number of these cells than control animals.

Identifier: WBPhenotype:0001887
Parent terms: is a cell number increased; is a hypodermis development variant

Genes whose perturbation gives this phenotype (22):
- alg-1 (Protein argonaute-1): (RNAi) WBPaper00004772; (RNAi) WBPaper00034755
- apr-1 (Adenomatous polyposis coli protein;Adenomatous polyposis coli protein-related protein 1): (RNAi) WBPaper00037609; (RNAi) WBPaper00037838
- bub-1 (Mitotic checkpoint serine/threonine-protein kinase bub-1): (RNAi) WBPaper00061786
- C07H6.10 (ncRNA): (RNAi) WBPaper00032974
- cgh-1 (ATP-dependent RNA helicase cgh-1): (RNAi) WBPaper00032974
- cki-1 (Cyclin-dependent kinase inhibitor 1): (RNAi) WBPaper00006027
- dcr-1 (Death-promoting deoxyribonuclease): (allele) WBPaper00042320; (RNAi) WBPaper00004772; (RNAi) WBPaper00034755; 1 more
- efl-3 (Transcription factor efl-3): (RNAi) WBPaper00061786
- elt-1 (GATA-type domain-containing protein;Transcription factor elt-1): (allele) WBPaper00046619
- hbl-1 (C2H2-type domain-containing protein;Hunchback-like protein): (allele) WBPaper00058684
- hda-1 (Histone deacetylase 1): (RNAi) WBPaper00061786
- hmg-4 (FACT complex subunit SSRP1-A): (RNAi) WBPaper00061786
- kin-19 (Casein kinase I isoform alpha): (RNAi) WBPaper00037609; (RNAi) WBPaper00037838; (RNAi) WBPaper00066011
- let-7 (ncRNA): (allele) WBPaper00034755
- lin-46 (MoeA N-terminal and linker domain-containing protein): (allele) WBPaper00058684
- mog-7 (GCF C-terminal domain-containing protein): (RNAi) WBPaper00061786
- nhr-25 (Nuclear hormone receptor family member nhr-25): (RNAi) WBPaper00035069
- pop-1 (Protein pop-1): (RNAi) WBPaper00036466; (RNAi) WBPaper00037609; (RNAi) WBPaper00037838; 3 more
- rack-1 (Small ribosomal subunit protein RACK1): (RNAi) WBPaper00038356
- sea-2 (Signal element on autosome protein 2): (RNAi) WBPaper00038300
- tbx-35 (T-box transcription factor tbx-35): (RNAi) WBPaper00061786
- xpo-1 (Exportin-1 C-terminal domain-containing protein;Importin N-terminal domain-containing protein): (RNAi) WBPaper00036213
